mediolateral intercalation
Xenopus laevis, Gene Ontology annotations

The interdigitation of cells along the mediolateral axis during gastrulation.

Identifier: GO:0060031
Parent terms: is a cell migration involved in gastrulation; part of convergent extension involved in gastrulation
Aspect: biological process
Evidence codes: IMP mutant phenotype

Genes annotated directly (3):
- erbb4.L (erb-b2 receptor tyrosine kinase 4 L homeolog): acts upstream of or within, IMP PMID:17134691
- septin7.L (septin 7 L homeolog): acts upstream of or within, IMP PMID:20671153
- wdpcp.L (WD repeat containing planar cell polarity effector L homeolog): acts upstream of or within, IMP PMID:20671153
